GIPC1 (Homo sapiens): relations recorded in curated interaction databases

GIPC1 interacts with ACBD4 (IntAct) [PMID 32814053]; ACTN1 (BioGRID/HPRD) [PMID 10198040]; ADRB1 (BIND/BioGRID/HPRD) [PMID 12724327]; AHCY (IntAct) [PMID 28877994]; APPL1 (IntAct/BioGRID) [PMID 29467281, 33961781]; APPL2 (IntAct/BioGRID) [PMID 29467281, 33961781]; AR (BIND) [PMID 16137620]; ARFGAP3 (IntAct) [PMID 32814053]; ARHGEF12 (IntAct/BioGRID) [PMID 29467281, 32203420, 33961781, 35271311]; ATF2 (BIND) [PMID 15546613]; ATP2B4 (BioGRID) [PMID 29467281]; BAHD1 (IntAct) [PMID 32814053]; BAP1 (BioGRID) [PMID 35446349]; BCR (IntAct) [PMID 15494376]; BID (BioGRID) [PMID 31536960]; BLVRA (BIND) [PMID 16137620]; BMI1 (IntAct/BioGRID) [PMID 34316702]; BRCA1 (BioGRID) [PMID 26831064]; BRD4 (BioGRID) [PMID 32416067]; CARD10 (IntAct/BioGRID) [PMID 29467281]; CARM1 (BIND) [PMID 16137620]; CD93 (BIND/BioGRID) [PMID 15459234, 15819698]; CDC6 (BIND) [PMID 16109380]; CDH1 (BioGRID) [PMID 25468996]; CDV3 (BioGRID) [PMID 22939629].
GIPC1 interacts with CFTR (IntAct) [PMID 36012204]; CLDN11 (BIND) [PMID 15924147]; COL9A1 (IntAct) [PMID 32814053]; COPB2 (IntAct) [PMID 17353931]; CREBBP (BIND) [PMID 15829968]; CTDSPL (HPRD) [PMID 15978582]; CTNNB1 (BIND) [PMID 15829968]; CTTN (IntAct) [PMID 28877994]; CYLD (BioGRID) [PMID 31067453]; DDIT3 (IntAct/DIP/BioGRID) [PMID 18330356]; DOCK9 (BioGRID) [PMID 29467281, 33961781]; DRD2 (HPRD) [PMID 14617818]; DRD3 (BioGRID/HPRD) [PMID 14499480, 14617818]; E2F4 (BIND) [PMID 11799067, 15525513, 15782160]; EP300 (BIND) [PMID 16137620]; ESR1 (IntAct/BioGRID) [PMID 31527615]; ESR2 (BioGRID) [PMID 29509190]; EWSR1 (BioGRID) [PMID 24999758]; FAAP20 (IntAct) [PMID 32814053]; FAM163A (IntAct) [PMID 32814053]; FHIP1A (IntAct/BioGRID) [PMID 29467281]; FMNL3 (IntAct/BioGRID) [PMID 29467281]; FNBP1L (BioGRID) [PMID 29467281]; FRMD6 (IntAct/BioGRID) [PMID 29467281]; FZD3 (HPRD) [PMID 12011974].
GIPC1 interacts with GABPB1 (IntAct) [PMID 32814053]; GATA4 (BioGRID) [PMID 35182466]; GEMIN4 (IntAct/BioGRID) [PMID 17353931]; GFUS (BioGRID) [PMID 26344197]; GGA1 (BioGRID) [PMID 26344197]; GIPC2 (IntAct/BioGRID) [PMID 29467281, 33961781]; GIPC3 (BioGRID) [PMID 33961781]; GNAS (BioGRID) [PMID 26344197]; GSK3B (IntAct/BioGRID) [PMID 21900206]; GULP1 (IntAct/BioGRID) [PMID 29467281]; HECW2 (BioGRID) [PMID 24163370]; HMGA1 (BIND) [PMID 15924147]; HNRNPH1 (BioGRID) [PMID 26760575]; HS2ST1 (IntAct) [PMID 32814053]; HSPA8 (BioGRID) [PMID 32687490]; IGF1R (HPRD) [PMID 11445579]; IL16 (IntAct) [PMID 32814053]; ITGA5 (BioGRID/HPRD) [PMID 11479315]; ITGA6 (BioGRID/HPRD) [PMID 11479315, 29755126]; JUN (BIND) [PMID 15546613]; KAT5 (BIND) [PMID 15829968]; KCNJ6 (IntAct) [PMID 35914814]; KIF14 (BioGRID) [PMID 31586073]; KIF1B (BioGRID/HPRD) [PMID 10198040]; KLF3 (IntAct) [PMID 32814053].
GIPC1 interacts with KLHL13 (BioGRID) [PMID 33961781]; KLHL20 (IntAct) [PMID 32814053]; KLHL9 (BioGRID) [PMID 33961781]; LHCGR (BIND/BioGRID/HPRD) [PMID 14507927]; LPAR1 (BioGRID) [PMID 23145131]; LPAR2 (BioGRID) [PMID 23145131]; LRP1 (BioGRID/HPRD) [PMID 10827173]; LRP2 (BioGRID/HPRD) [PMID 10827173, 11912251, 12508107]; LRP8 (BioGRID) [PMID 10827173]; LZTS2 (IntAct/BioGRID) [PMID 29467281]; MAPK11 (IntAct) [PMID 32814053]; MARS1 (IntAct/BioGRID) [PMID 17353931]; MBD3 (BIND) [PMID 14633992]; MCM5 (BIND) [PMID 16109380]; MCM7 (IntAct/BioGRID) [PMID 17353931]; MECP2 (BIND) [PMID 14633992]; MED1 (BIND) [PMID 16137620]; METTL13 (BioGRID) [PMID 35831314]; MGME1 (BioGRID) [PMID 33961781]; MMS19 (IntAct/BioGRID) [PMID 17353931]; MOB4 (IntAct/BioGRID) [PMID 29467281]; MYC (BioGRID) [PMID 35013218]; MYCN (BioGRID) [PMID 35013218]; MYO1C (IntAct/BioGRID) [PMID 17353931]; MYO6 (IntAct/DIP/BioGRID/HPRD) [PMID 12857860, 16908842, 17353931, 19855435, 26971995, 29467281 and 1 more].
GIPC1 interacts with NAPA (IntAct) [PMID 28877994]; NAPG (IntAct) [PMID 28877994]; NBR1 (BioGRID) [PMID 33545068]; NCOA1 (BIND) [PMID 16137620]; NCOA2 (BIND) [PMID 16137620]; NCOA3 (BIND) [PMID 16137620]; NOC2L (IntAct) [PMID 17353931]; NRP1 (BioGRID/HPRD) [PMID 10414980, 27481513, 29755126]; NTRK1 (BIND/BioGRID/HPRD) [PMID 11251075]; NTRK2 (BioGRID/HPRD) [PMID 11251075]; NUDC (IntAct) [PMID 32814053]; NUP93 (IntAct/BioGRID) [PMID 17353931]; NUPR1 (BioGRID) [PMID 32780723]; OGT (BioGRID) [PMID 26344197]; ORC1 (BIND) [PMID 16109380]; ORC2 (BIND) [PMID 15910003, 16109380]; ORC4 (BIND) [PMID 16109380]; OVOL2 (BioGRID) [PMID 35896951]; PABIR3 (IntAct) [PMID 32814053]; PDXDC1 (IntAct/BioGRID) [PMID 17353931]; PFN1 (BioGRID) [PMID 34079125]; PHGDH (IntAct) [PMID 28877994]; PLEKHA2 (IntAct/BioGRID) [PMID 29467281, 32296183]; PLEKHA4 (BioGRID) [PMID 31091453]; PLEKHA7 (IntAct) [PMID 28877994].
GIPC1 interacts with PLEKHG6 (IntAct/BioGRID) [PMID 32203420]; POLR2A (BIND) [PMID 15899964]; PRKCA (IntAct) [PMID 10911369]; PRKN (BioGRID) [PMID 35256949, 35987950]; PTBP3 (IntAct) [PMID 22575643]; RAB11FIP5 (BioGRID) [PMID 31536960]; RAB5A (BioGRID) [PMID 34079125]; RBL2 (BIND) [PMID 15525513]; RFFL (IntAct) [PMID 32814053]; RGS1 (HPRD) [PMID 11251075]; RGS19 (BIND/BioGRID/HPRD) [PMID 11251075, 11956658, 23145131]; RHOB (BioGRID) [PMID 31871319]; RIGI (BioGRID) [PMID 32513696]; RNF34 (IntAct) [PMID 32814053]; RNF41 (BioGRID) [PMID 29560723]; RPN1 (IntAct) [PMID 28877994]; RPRD1B (IntAct) [PMID 28877994]; RPSA (IntAct) [PMID 28877994]; RRBP1 (IntAct) [PMID 28877994]; RSPRY1 (IntAct) [PMID 28877994]; RUVBL1 (BIND) [PMID 15829968]; RXRG (IntAct) [PMID 32814053]; RYBP (IntAct) [PMID 32814053]; SAFB (IntAct) [PMID 28877994]; SCAPER (IntAct) [PMID 32814053].
GIPC1 interacts with SCRIB (IntAct) [PMID 23853584]; SDC4 (IntAct/BioGRID/HPRD) [PMID 10911369, 28877994]; SDCCAG8 (IntAct) [PMID 32814053]; SEC13 (IntAct) [PMID 28877994]; SEC23A (IntAct) [PMID 28877994]; SEC23B (IntAct) [PMID 28877994]; SEC24C (IntAct) [PMID 28877994]; SEH1L (IntAct) [PMID 28877994]; SEMA4C (IntAct/BioGRID/HPRD) [PMID 10318831, 29467281, 33961781]; SEMA7A (IntAct) [PMID 28877994]; SEPHS1 (IntAct) [PMID 28877994]; SEPTIN2 (IntAct) [PMID 28877994]; SEPTIN7 (IntAct) [PMID 28877994]; SERPINB13 (BIND) [PMID 15829968]; SERPINH1 (IntAct) [PMID 28877994]; SET (IntAct) [PMID 28877994]; SETD1A (IntAct) [PMID 28877994]; SF1 (IntAct) [PMID 28877994]; SFPQ (IntAct) [PMID 28877994]; SGF29 (IntAct) [PMID 28877994]; SGSM1 (IntAct) [PMID 32814053]; SGTA (IntAct) [PMID 28877994]; SH3BP4 (IntAct/BioGRID) [PMID 17353931, 29467281, 33761321, 33961781]; SH3GL1 (IntAct) [PMID 28877994]; SH3KBP1 (IntAct) [PMID 28877994].
GIPC1 interacts with SHKBP1 (IntAct) [PMID 28877994]; SIPA1L3 (IntAct/BioGRID) [PMID 28877994, 29467281]; SLBP (IntAct) [PMID 28877994]; SLC2A1 (BioGRID/HPRD) [PMID 10198040]; SMN1 (IntAct) [PMID 28877994]; SMN2 (IntAct) [PMID 28877994]; SMTN (IntAct) [PMID 28877994]; SNRNP70 (IntAct) [PMID 28877994]; SNW1 (IntAct) [PMID 28877994]; SNX27 (BioGRID) [PMID 34315543]; SNX9 (IntAct) [PMID 28877994]; SORBS1 (IntAct) [PMID 28877994]; SORBS2 (IntAct) [PMID 28877994]; SP1 (BIND) [PMID 15838506]; SPINT1 (IntAct) [PMID 28877994]; SPTAN1 (IntAct) [PMID 28877994]; SPTBN1 (IntAct) [PMID 28877994]; SQSTM1 (IntAct) [PMID 28877994]; SRC (IntAct) [PMID 28877994]; SRRM2 (IntAct) [PMID 28877994]; SRRT (IntAct) [PMID 28877994]; SSR1 (IntAct) [PMID 28877994]; SSR4 (IntAct) [PMID 17353931]; STOML2 (IntAct) [PMID 28877994]; STON2 (IntAct) [PMID 28877994].
GIPC1 interacts with STRN (IntAct/BioGRID) [PMID 29467281]; STRN3 (IntAct/BioGRID) [PMID 29467281]; STRN4 (IntAct/BioGRID) [PMID 29467281]; STX11 (IntAct) [PMID 32814053]; TAF1 (BIND) [PMID 15899964, 15988478]; TAGLN (IntAct/BioGRID) [PMID 17353931]; TBP (BIND) [PMID 16137620]; TCAP (IntAct) [PMID 32814053]; TGFBR3 (IntAct/HPRD) [PMID 11546783]; TIMM17B (IntAct) [PMID 32814053]; TOLLIP (IntAct/BioGRID) [PMID 29467281]; TOM1 (IntAct/BioGRID) [PMID 29467281]; TOM1L2 (IntAct/BioGRID) [PMID 29467281]; TP53 (BIND) [PMID 16009130]; TP73 (BIND) [PMID 15893728]; TPBG (IntAct/BioGRID/HPRD) [PMID 11798178]; TRIM25 (IntAct/BioGRID) [PMID 23853584, 29117863]; TRIM37 (BioGRID) [PMID 33194618]; TRIM67 (BioGRID) [PMID 36215168]; TRIP6 (IntAct/BioGRID) [PMID 29467281]; TUT7 (IntAct) [PMID 32814053]; TYRP1 (IntAct/BioGRID/HPRD) [PMID 11441007]; UNKL (IntAct) [PMID 32814053]; XRCC5 (BIND) [PMID 15910003]; YTHDF2 (BioGRID) [PMID 35831314].
GIPC1 interacts with ZFPM1 (HPRD) [PMID 15231747]; ZHX1-C8orf76 (IntAct) [PMID 32814053]; ZNF296 (IntAct) [PMID 32814053]; ZNF408 (BIND/IntAct/BioGRID/HPRD) [PMID 15231747]; ZNF444 (IntAct) [PMID 32814053].
GIPC1 is in a complex with ARHGEF12 (IntAct) [PMID 14681455, 29467281]; LHCGR (CORUM) [PMID 14507927]; MYO6 (IntAct) [PMID 14681455, 29467281]; NTRK1 (CORUM) [PMID 11251075]; RGS19 (CORUM) [PMID 11251075]; SH3BP4 (IntAct) [PMID 14681455, 29467281].